Regulatory T (Treg) cell, Thymus
Mus musculus, CellMarker 2.0

Papers: Regulatory T Cells License Macrophage Pro-Resolving Functions During Atherosclerosis Regression. Circulation research 2020 (PMID 32336197)
Tissue: Thymus
Condition: normal

Marker genes (2):
- Foxp3 (forkhead box P3): experiment (PMID 32336197)
- Il2ra (interleukin 2 receptor, alpha chain): experiment (PMID 32336197)
